# Cul5-RING ubiquitin ligase complex

Organism: Homo sapiens
Source: Harmonizome dataset GO Cellular Component Annotations 2025
Set type: cellular component
Association: gene-cellular component associations from curated gene annotations
Measurement: association by literature curation

A ubiquitin ligase complex in which a cullin from the Cul5 subfamily and a RING domain protein form the catalytic core; substrate specificity is conferred by an elongin-BC adaptor and a SOCS/BC box protein. (Gene Ontology, GO_0031466)

Genes (15):
ANKRD9, ARIH2, ASB11, ASB4, ASB9, CUL5, ELOB, ELOC, KLHDC1, PCMTD1, RBX1, RNF7, SOCS2, SOCS4, SPSB3

Link: http://amigo.geneontology.org/amigo/term/GO:0031466
